# regulation of phagocytosis

Organism: Mus musculus
Source: Gene Ontology annotations
Aspect: biological process
Evidence codes: IEA electronic annotation; IMP mutant phenotype; ISO sequence orthology; ISS sequence or structural similarity; NAS non-traceable author statement

Any process that modulates the frequency, rate or extent of phagocytosis, the process in which phagocytes engulf external particulate material.

Genes annotated directly (13):
- Ptprc (protein tyrosine phosphatase receptor type C): involved in, IEA; ISO
- Letmd1 (LETM1 domain containing 1): involved in, IEA; ISO
- Pot1b (protection of telomeres 1B): acts upstream of or within, IMP PMID:23954637
- Fgr (FGR proto-oncogene, Src family tyrosine kinase): involved in, IMP PMID:11672534
- Sphk1 (sphingosine kinase 1): involved in, IMP PMID:29662056
- Itgav (integrin alpha V): involved in, NAS PMID:21402900; ISS; IEA; ISO
- Appl1 (adaptor protein, phosphotyrosine interaction, PH domain and leucine zipper containing 1): involved in, IEA
- Prkcg (protein kinase C, gamma): acts upstream of or within, IMP PMID:15006698
- Hck (Hck proto-oncogene, Src family tyrosine kinase): involved in, ISS; IEA; ISO
- Syt7 (synaptotagmin VII): involved in, IMP PMID:16982801
- Appl2 (adaptor protein, phosphotyrosine interaction, PH domain and leucine zipper containing 2): involved in, IEA
- Syk (spleen tyrosine kinase): involved in, IMP PMID:19797524
- Scarb1 (scavenger receptor class B, member 1): involved in, ISO

Further genes annotated to more specific terms (115):
Abca7 Abr Adipoq Ager Ahsg Alox15 Ano6 Apoa1 Apoa2 Arap1 Atg3 Atg5 Atg7 Bcr Btk C2 C3 Calr Camk1d Ccl2 Ccr7 Cd209b Cd300a Cd300lf Cd36
Cd47 Cd5l Cfp Clec7a Cnn2 Colec10 Colec11 Csk Cyba Dnm2 Dock2 Dysf F2rl1 Fcer1g Fcgr1 Fcgr2b Fcgr3 Fcnb Fpr2 Gas6 Gata2 Gnas Gpr18 Hmgb1 Hspa8
Ifng Ighg Ighg1 Ighg2a Ighg2b Ighg2c Ighg3 Il15 Il15ra Il2rb Il2rg Itga2 Lbp Lman2 Lrp1 Lyar Masp1 Masp2 Mbl1 Mbl2 Mertk Mex3b Mfge8 Myh9 Myo18a
Nckap1l Nod2 Pip4p2 Pla2g5 Plcg2 Plscr1 Pparg Prkaca Pros1 Prtn3 Pten Ptk2 Ptprj Ptx3 Pycard Rab27a Rab31 Rack1 Rap1a Rap1gap Rapgef1 Sftpa1 Sftpd Siglece Sirpa
Sirpb1a Sirpb1b Sirpb1c Slc11a1 Snx3 Sod1 Stap1 Stat3 Syt11 Tgfb1 Tgm2 Tlr2 Trem2 Tub Tulp1

Identifier: GO:0050764
Parent terms: is a regulation of endocytosis
Regulates: regulates phagocytosis
Child terms with annotated genes: negative regulation of phagocytosis (28); positive regulation of phagocytosis (95); regulation of phagocytosis, engulfment (21); regulation of apoptotic cell clearance (8)
